Gene set: PMC6208860-12035 2018 1036 MOESM1 ESM.docx-1-DOWN-regulated AD-genes 7
Species: Homo sapiens
Database: Enrichr library Rummagene signatures
Study: PMC6208860
Set type: gene sets mined from supplementary tables of open-access papers
Resource: https://rummagene.com/

Labelled down (84):
SLC25A33, RANBP1, SEZ6L2, RTCA, RERG, SNRPD1, RUFY3, SCFD2, RWDD2A, PYCR3, RAB3B, SLC25A26, ROPN1L, SH3RF1, PYCR2, RBMX, RBFOX1, SIRT3, SNRPB2, RAB40AL, SLC10A4, SEC61G, RAB40A, RHEB, SEC61A2,
RBM45, RPL15, RPS6KL1, RIMS3, RTN3, RSPH1, SIPA1L2, RAPGEFL1, SATB2, RRAGA, PSMD12, SMS, RTN4IP1, PSMD14, RIMKLA, SLC39A9, SLC9A6, SH3GL2, SCHIP1, SIRT5, SDAD1, RAB39B, PSMG3, RPA2, RAP1GAP,
SLC39A3, SLC67A1, SNRNP25, RTBDN, RMI2, RALYL, RIIAD1, RPAIN, RHOBTB2, SIDT1, SMYD2, R3HDM2, SLC12A5, SEC16B, SNCA, RXFP1, SMAP2, SERINC1, RAB40B, RNASEH2B, SLC25A5, ROBO1, PTGFRN, RUNDC1, SLC25A25,
RAPGEF4, RBFOX2, RIMS2, REPS1, RNMT, RABEPK, PTH2R, QPCT, SLC22A17
